Organism: Homo sapiens
Source: ChEA3 tissue library, endocrine glands
Content: genes co-expressed with the factor in samples of this tissue

Co-expressed genes (300):
VTI1BP1, ZKSCAN8P1, ZNF30, C3AR1, JAKMIP1, EWSR1, SLC15A3, CD1D, RTP4, SPI1, TMEM59, RAP1A, SH2D2A, XPNPEP2, TMEM176B, LRRC24, PPM1M, AURKC, MS4A14, ALDH3A1, ARPC4-TTLL3, RTN2, MAP7D1, SECTM1, GLIS1,
SBK3, RP11-296A16.1, CTC-260E6.2, THPO, DBX2, CTD-2026G22.1, RP5-874C20.8, SH2D4B, MMP27, CYP3A7-CYP3A51P, RP3-369A17.6, SPATA9, TNNT1, HS3ST6, TSKS, ART5, CATSPER3, MYL2, SLC5A11, ADORA3, RASL10A, TNNT3, PROC, SLN, YBX3,
WDR38, RPL28, ADCY3, ALKBH2, CCDC47, ASGR2, TRDN, CFAP61, TMCO6, AMPD1, VIP, C1orf87, TTC13, OPN4, RPS16, TNNI2, CES1P1, CANX, LARP4P, TMEM151A, AC002310.11, RGS7, HNRNPUL2-BSCL2, ODAM, ZBTB49,
GORASP2, PARD6A, IL18RAP, SPMIP6, CRYZ, CASC3, RP11-169K16.8, HERC6, SUGCT, GLI1, FLNC, ASIP, RASAL3, DHRS7C, SYS1-DBNDD2, RIBC1, DTX2P1, STYK1, HNRNPDL, CRHR2, APOBEC3H, SLAMF1, GDF7, RP11-443P15.2, MAT2B,
CTD-2027I19.2, SPEF1, IL15RA, DDX23, PMF1-BGLAP, CSDE1, ZFP91-CNTF, GNPTAB, HINT3, RBAK-RBAKDN, TULP2, CPNE5, C9orf43, DCAF6, CTNNAL1, FGR, FBXL5, CCDC9, MBD2, SMTNL1, JAM3, CMTR1, VPS9D1, ATP6V0C, PACSIN2,
RP11-20I23.1, TAC1, NT5C3AP1, ACTN2, LOC102724594, THRAP3P1, TMEM219, RNPEPL1, KCNE2, SETP5, KCNH8, GSTM1, SELENOV, RASGEF1C, BAG3, SFTPD, SERPINF2, PCDHGC4, GOLGA8VP, LRRC23, ZDHHC1, FHL3, RBM11, CLEC5A, PRRG2,
ABLIM2, TECTA, DDX54, CES1, SERPINB1, EIF1, SLC26A9, ANKDD1B, THSD7B, BBOX1, PES1, WAS, KEAP1, RP1-130H16.18, MYH15, AQP9, RP11-578F21.6, CACNG6, PPP1R36, UNC45B, ADA, TNNI1, MTMR14, TRPC4AP, ANGPTL8,
SEL1L2, ATP6V1E2, AGAP2, MIOS, GLRA4, GLS2, GOLGA5, SMURF2, SPINK5, TMEM25, FSD2, ARMC12, HYI, KRI1, TDRD7, TTLL10, FUBP3, CD81, ZNF467, SPPL2B, RPL3, ZNF597, SIPA1, PDK2, RP4-559A3.7,
PTPRA, AC002985.3, FTOP1, CUTC, WEE2, DBNL, TNFSF12, FAM177B, DBNDD2, FIP1L1, MYF6, AIMP1, ARL2-SNX15, IFT54, TRIM63, ELAVL4, RSL1D1, AC007559.1, NPAS1, GAL3ST2, KB-1183D5.16, MSNP1, VIPR1, NRG3, STAT5B,
ASB14, RP11-112J1.3, SP5, PAICSP4, CH507-42P11.1, PCDHB14, IRX6, HOXB4, PPP1R14BP2, LLGL1, RNF167, RP11-206F17.2, ABHD17AP4, RSL24D1P1, AC097533.1, EBF3, MYOZ1, PBX2P1, REM1, SLC2A9, RP11-548K23.11, BMX, RNF112, CTSF, SF3B2,
ASPDH, MARK2, USP30, RP5-837I24.1, DDRGK1, SLED1, GDF10, FERMT1, SLC6A12, VIT, PKD2, ABTB1, ACP2, IL2RB, FANCE, SCYL1, CH17-385C13.2, WBP2, RERE, MAOB, RAD23A, MC5R, PDE2A, HSPA12B, NOP53,
TFEC, GOLGA8K, NCOR2, RP11-345J4.3, IDSP1, HSPA4, CAVIN4, ZBTB14, RCOR2, EML3, CXXC1, PML, PPP1R12C, C8G, CALCOCO2, PLD2, CBLC, DNAI1, SLC29A1, LARP7, FCGR2A, ZNF622, FPR3, KRABD1, RP11-196G11.1

Transcription factor: BATF2 (basic leucine zipper ATF-like transcription factor 2)
